Gene list: appendix
Species: Homo sapiens
Database: Harmonizome dataset HPA Tissue Protein Expression Profiles
Description: A narrow blind tube usually about three or four inches (7.6 to 10.2 centimeters) long that extends from the cecum in the lower right-hand part of the abdomen, has much lymphoid wall tissue, normally communicates with the cavity of the cecum, and represents an atrophied terminal part of the cecum. (BRENDA Tissue and Enzyme Source Ontology, BTO_0000084)
Set type: tissue
Association: protein-tissue associations by differential expression of protein across tissues
Measurement: protein expression by immunohistochemistry

High expression (569):
IWS1, DRD2, PPP2R1B, SEC24B, ABRAXAS2, DCK, FCRLA, ZC3H7B, AIMP2, GSX1, BDNF, LOC729658, SDF2, PEX6, CR2, CAP1, IL1RAPL2, PDCD1, CD48, TRIM16L, RTN4R, KLHL21, CDC20, ETV6, UMODL1-AS1,
C3AR1, GOLGA3, VPS53, SHH, TOX, IVNS1ABP, KREMEN2, HCFC1R1, BMPR1B, SLC22A4, CSPG4, FGF13, LAPTM5, PCDHGA1, FAM169BP, KITLG, LOC102723452, RRP15, MAPKAPK2, DNASE1L2, VBP1, RGS10, SELENOV, MYO1B, PACC1,
FYTTD1, TMEM154, PFAS, GNAQ, ANAPC2, TMEM108, TSKS, GRAP2, CAPZB, LYG2, SLC75A1, PSME1, TIAM2, PRORP, DEFB107A, SGK1, NFATC2, ZC3H12B, ASTN2, BNC2, RRM2, SPATS2, SPC25, ADAMTSL2, SLC6A20,
CPSF3, PIWIL4, NGDN, RPL28, EDAR, MIDEAS, SLC9C1, HERPUD2, GNA14, GNA11, LGI3, FOXP3, OR51D1, ARHGAP24, IGBP1, ZNF275, LASP1, SECTM1, NRIP2, VCF1, MIR1-1HG, KLRK1, IGSF9, IER3, SKIDA1,
ZNF350, ZNF484, BLNK, ACSM2A, ACSM2B, UBALD1, BBIP1, PPP1R1C, TAF6, DDB1, HOXA3, MRPL15, POLR2J, POLR2J2, POLR2J3, ZKSCAN2, C1orf226, MORC2, KLHL6, CDR2L, NCAPD2, CDCA7L, MAP3K10, ICOSLG, PI4K2B,
UMPS, STMN1, HLA-DOB, TIPIN, NT5DC2, TLDC2, LTBR, DCAF13, TNFAIP2, WDHD1, LY75, DOCK8, SPSB3, ARHGEF1, SLC26A8, CYP2U1, EIF4G2, MYO1E, SOCS4, CAPZA2, ZNF813, DDX3X, H1-5, FERD3L, DDX3Y,
MOB1A, MOB1B, BAG2, GEMIN6, ACIN1, LAIR1, SMCO4, HHIPL1, HSPD1, MAPRE2, XPNPEP1, SCUBE2, ACOX1, PNPLA5, SOS1, PLA2G12B, CDK2AP2, MAP2K6, MRPS16, OR6C6, USP40, CSRP2, CSRP1, TMEM44, SP100,
HAUS2, KCNAB1, TTC39A, SALL3, NUSAP1, MID1, ATP8B1, UTP14A, JSRP1, ZSCAN32, FBXO45, UBAP2, IL36RN, SWAP70, MS4A4E, SPNS1, MAFF, PRDM12, ZC3H13, ACAT2, NUDT13, MGAT4A, PLOD3, EED, SHMT2,
CD3E, GEMIN5, PHF1, CASK, ANAPC15, FEM1C, DNAJC4, NAA80, ARK2C, AKAP10, GALNT12, ARFRP1, PRKACB, LNPEP, REPS1, NDUFAF2, RP2, CCNE2, NECAP2, ZHX1-C8orf76, C8orf76, RSPO3, OGA, ECH1, IL6,
CARD11, SETD3, KDM5D, MCF2L, ADAD2, CD69, GLRX5, AKR1D1, GALNT10, FHOD1, FN3KRP, PTPN1, HIRIP3, NEK10, GULP1, STK10, DEFB131A, DCHS1, HOXB6, NCEH1, CACYBP, TFG, FOXQ1, NUDT14, CD164,
P2RY10, CCP110, PCNA, CCL1, ABCC1, SCIMP, GLG1, SMARCA5, INTS6L, AP4S1, DTNBP1, EIF4EBP2, SH2D3A, LINC01561, SYK, AOC2, CTDP1, CRELD1, LMO7, ABHD16B, RPS20, RAB27A, ABHD3, DFFA, SLC8B1,
SUPT4H1, SLIRP, GUCY1A1, GLIPR2, CDC50B, ADCK1, MYO18A, HSPA2, ELL3, NAMPT, ZNF34, KCNH3, RAD18, CLASRP, TMEM225, FAM151A, MRPL54, PPIL3, PYCARD, RUVBL1, MATCAP1, EDEM2, KPNA2, AHSA2P, TRAF3IP3,
CBX2, ADGRE5, C1QL2, CASS4, STARD5, TSACC, EDC4, KIF2A, CCR6, SYTL2, REV3L, TCEA1, MTHFD1, TXNRD2, UBR7, ZG16, RBM39, FCAR, RGS4, PAK2, IGF1R, PFDN4, PLA1A, EPS15L1, CCDC88A,
SETD9, RIGI, FAM135B, SUB1, THEMIS, BCL7A, ZNF84, KIF17, ZNF157, LPIN3, ADRM1, POU2AF1, MTM1, TCN1, PRSS45P, AMPD2, GEMIN2, ESS2, HAUS4, DACT1, GPNMB, GSKIP, AADAT, OPA1, CRLF3,
SYAP1, MRPL23, CLASP1, MRPL50, SLC16A9, DICER1, CDH8, NCAPH, CDH23, QSOX2, WAS, RSF1, ENTPD5, PRKCD, SH3BP1, FAP, PEPD, ZNF235, MKLN1, NSUN7, IKZF3, EML4, FBXO7, NT5C1B-RDH14, NT5C1B,
CD2AP, HSDL2-AS1, PITX1, BTNL9, DENND2C, PANK3, PANK1, MRPL20, OTUD5, LAMTOR2, KCNH6, MICAL3, FUCA1, ARHGAP39, CCN2, TTC32, ADI1, TERF2IP, SMAD4, ADAMTSL5, WDR64, MEGF11, ITGA2, FERMT2, C8orf44-SGK3,
SGK3, MVP, EIF3C, PHLDB2, SCN4A, IFT20, TMTC1, CNKSR3, PIH1D1, HMGA1, LPCAT4, S1PR1, NLN, CTTNBP2NL, APOOL, MRPS7, SAMD13, SZRD1, B3GNT9, PPFIA2, TWF2, CNMD, UTP14C, LONP1, SYPL2,
PUF60, CASP6, GPX3, AKNAD1, NPLOC4, ZNF70, SELENOS, LARP4B, INCENP, SP140, UPF3B, CHCHD2, SV2B, SNX2, STRN, PLXNA1, PIK3AP1, MOSPD2, RIPK1, TGFBR1, CCDC117, SEC61G, ANAPC16, MRPL35, RTP2,
ZNF155, PLEKHF2, IPCEF1, B4GALT3, WSB1, H2AZ2, CD19, HYPK, CALHM6, LMBR1L, NRG1, CCNO, RRM2B, SH3BP2, APPL1, COL25A1, MIR224, ADGRB3, STXBP6, RPL26, LYPD2, PCDH7, LRRC39, PRPF3, EPHB4,
CORO6, LARP4, PLPPR4, IL18, LRP5, BUB1B, KMT5B, TAF7L, TIMD4, CFAP126, RWDD2A, EIF3CL, ZNF615, UBR3, FBXO33, ALKBH1, NCK1, TMSB4X, POLD1, TRIM68, C3orf36, SYT8, MCUB, EIF2S2, RHOH,
NLE1, SSH3, RETNLB, HIGD1B, BBS4, HK2, GRIK2, SASH3, OR1S1, OR1S2, EVI2B, IL18RAP, SUZ12, TOGARAM1, KLF7, TMEM45B, CCNA2, PLEKHH3, MRPS14, PEX14, API5, HOXA5, DARS2, LINC01590, SMIM8,
CD6, SYP, RPL26L1, PA2G4, ZAP70, ATP6V1A, TMEM177, HELLS, CIBAR1, BTN3A1, PAF1, PDE12, TOR1AIP2, TBC1D4, DYRK4, SYNJ2, SLC22A23, SLC1A4, PINK1, LLGL2, CHCHD1, CHST8, CAPN10, ZNF219, TSTD1,
THAP7, TCL1A, BORCS5, PLEKHA2, MFF, TRPM7, HAX1, RIC8B, ABHD18, XPNPEP3, SULT1C3, PARS2, CALM2, HAT1, GPC2, SPON2, CCNL1, MMACHC, OTX2

Low expression (947):
HTR1D, CALU, ANKRD12, GPBP1L1, RIPPLY3, ABCG8, LACC1, SENP8, ZFAND1, RAD23A, GATAD2B, PCSK4, CLIP1, BOLA1, NCKAP5L, DUSP22, HTATIP2, SAMD14, FIG4, HSF1, CHP1, CCDC102B, PDZRN4, POLR2G, YAF2,
ZNF579, UBA3, HDGFL3, ST18, PTPN21, CHRM3, CENPBD1P, ZNF543, ZNF428, IQGAP3, USP34, RNF11, CPN2, SRSF4, PLSCR5, IL33R, ALKBH2, PRC1, SKP1, SLC9B1, IFFO2, NKX3-1, KIF2B, SOX4, KDM1A,
SLC16A14, TAGAP, ALG9, ELL2, CUL4B, MAPK8, RP9, HTR7, ZRANB1, YOD1, ZNF613, CAMTA1, VN1R4, LONP2, SH2B3, RSBN1, MFSD6L, OGFR, APOL6, OXER1, ITM2A, KAZN, TRAM1, DENND5B, GPX1,
ASTL, TSPAN32, RASSF3, TBC1D8B, CHD2, EIF3F, PTPN14, RFNG, GLMN, SPIDR, RBM23, HDLBP, PRICKLE4, ZKSCAN8, MRAS, KDSR, BANP, FREM2, SASH1, RAPGEF5, LINS1, SURF2, OSMR, SETD5, KIAA1191,
MAML3, CKAP5, GFOD1, SIRT3, NRG4, PPOX, MED21, ABCA5, NR2C2AP, ITGA7, SOX17, EN2, ZFYVE27, QSER1, KIAA0586, PBX1, UTP18, MCHR1, CORO1C, WDR13, PRXL2C, ENTREP1, ELMOD3, IFNGR1, SLC9A7,
IL13, CLCN6, NUP88, SLC39A14, FRMD4A, RPL38, TBX19, FANCI, DIDO1, TCF21, STAB1, ZC3H11D, PPP4R3A, SERTAD2, SIGLEC8, EPHB2, TRIM67, ZCWPW2, LATS2, ERLIN2, TRIM49C, MAPK8IP3, AFF4, FXYD2, DUSP10,
ARMCX1, POLR1D, SLC8A1, SMPDL3B, DCUN1D4, PLEKHG4, BBS9, WWTR1, SHISAL1, MCFD2, TNS4, IFT74, HSD17B6, ERI2, EPC2, RNH1, ZBED8, ENTPD2, ASPM, CBX6, ABCB6, BTBD1, NLRP2, SGTA, TATDN2,
ZNF83, KANK2, POGLUT2, SUMO1, HOXA9, EXOC3L2, SS18L1, RBMS2, SHFL, KAT2B, POLB, ATP11B, ZSCAN22, PKMYT1, CNIH1, RBP7, ENTPD8, GRAMD2A, TSPYL5, PRR12, PTK7, EFCAB14, KCTD20, CCPG1, ENTREP3,
TMEM205, ZNF280A, PDE7B, LTB4R2, DNAJB7, KPNA1, GAB3, HELZ, PTH1R, XAGE1B, ZFAND5, SLC39A2, TALDO1, CHD3, ZNF174, EID2, GBP4, FAM47B, PHAF1, GPCPD1, SLC22A17, NDUFAF7, PCIF1, PHC1, PCP4,
DIS3L, RIPK2, SSC5D, JHY, ARHGEF17, IPO8, MAML2, CNNM1, SWSAP1, SF3A3, SLC13A3, MTNAP1, C4BPB, PZP, RNGTT, SEL1L3, POLQ, TERB2, CFAP70, BRD3, SZT2, PCARE, KPNA6, SNX14, PSMG3,
SYNE4, RNF144A, HPF1, TMEM222, FMO1, ITGB3BP, PRKAB2, ZNF805, NTRK3, GARIN2, TRIM33, ATP6AP2, METTL13, DCAF1, CNST, TSEN34, NAP1L5, POSTN, MELTF, LOC101927144, ZNF263, NR1H4, MROH9, DLEC1, SELENOH,
HJURP, POP4, PPIG, DLEU1, PBX3, KLHL38, RGS7BP, NUP155, ARID1B, WHR1, BARD1, GNB5, DNAAF1, XYLT1, PXDN, DCLK3, OCSTAMP, KCNMB2, FIGN, PKIB, TNXB, GLIPR1, IFT54, ODR4, ATP9B,
DPPA5, NDUFAB1, CCDC198, DPY19L3, LRTM2, PODN, ULK4, TMEM196, CXXC1, PGBD2, LOC102724038, TRIM69, HOXC10, LSM8, AGRP, DIRAS1, C10orf71, MFSD8, EXOC6, PTGES2, OSBP, HTRA3, DYM, ZNF532, PITPNC1,
PKD1L1, GOLGA6L4, TESC, ZNF577, SAP18, AHDC1, LOC102724204, THYN1, FOXJ2, GCNT2, WFS1, ZDBF2, SSH2, GREM2, RNMT, HRK, MYOG, TMA16, ANKUB1, GSTZ1, PLCH1, ZNF75D, CPAMD8, RBMS3, SIRAL2,
EGFL7, N4BP2L1, OR2T11, WDR47, B3GNT5, SHISA5, PLOD2, PTPN22, SDR9C7, NIM1K, DPAGT1, ACVR1, SCD, SLC12A8, SPATA31G1, RORB, COL20A1, RALBP1, EAF2, CABP1, DHTKD1, KRTAP22-2, BPNT2, NMU, FZD4,
CFAP300, IL10, INHBA, USP50, PARPBP, NOMO2, GPR160, EPB41L4B, TRIM23, OTUD6A, GOLGA8R, GOLGA8N, LRCH3, ZBTB1, RETSAT, TBX18, DNAJC27, HEY2, NYAP2, TMEM38A, CFDP1, KIN, DNAI7, LSMEM1, ZNF79,
KLHL31, SFT2D2, FAM9B, ATOSB, PARP2, HERC3, FOXP4, RING1, PPIE, HEPACAM2, NGB, BCAT1, PDZD8, OTUD3, SHLD1, SYT2, KIF22, GUCY1B1, TMEM38B, COL11A1, TP53AIP1, ARHGAP22, NFKBIL1, SNX3, DRICH1,
ETF1, PGAP2, ANKRD18B, HCRT, CFAP52, SHOC2, ANKRD18A, FBXO44, GPC1, KCNJ4, TSPAN33, CHID1, NXPH1, BTG1, CYBRD1, TMCC1, TLX3, DEXI, PPIP5K2, RPS6KL1, CUTC, ATP10A, OSTM1, FAM89A, CSDE1,
PEX13, ORC1, TPD52L2, THEM6, POLR3C, SLC25A1, ZNF688, CXCL12, CARD14, NUCB2, FUNDC1, HCK, ISY1-RAB43, USP7, HNRNPR, ORAI3, CAMK1D, CHMP7, DNAJB9, PHF21A, SLTM, GUK1, PRTG, TAF1A, CCDC127,
INTS10, GPRASP2, PGK2, UVSSA, NACC2, RHBDL1, LINC01164, YBX3, RNASE9, POLR1F, KAT6A, LARP7, ZNF324B, MED4, METTL27, PXT1, FKBP2, IFNLR1, FTMT, FTH1, WSCD2, IL5RA, IKBIP, PRTN3, ADO,
CETN2, PHF12, TBL1Y, CCDC171, RNF220, MYG1, LOC100996342, IQSEC1, FZD8, GJA1, ATPAF1, SVBP, INTU, ISY1, SCARF2, ADAMTS9, PEX16, ZBTB45, GCNT7, PDZK1IP1, RRAGC, DDX39A, STARD6, NAV1, GTPBP10,
NELFE, MMEL1, ASPHD1, CAPN12, SH3BP4, EMC2, SOS2, CDKL4, MAN1A2, ZNF391, PMFBP1, HECTD2, TGFBR3, DUOXA1, ZBTB48, SCYL2, PBRM1, AFF3, SUSD3, BIRC2, CACNB4, ADGRG7, GPR19, PNRC2, ENTHD1,
PDE1C, NMUR1, SKIC2, DUS4L, MLLT1, BRCA2, GRIK3, PDPR, HSPA4, MKRN3, MMP16, CAMK4, NRSN2, NSFL1C, KAT7, MSX2, PABIR2, KAT5, UBC, NT5DC4, TBC1D13, PRR16, MBOAT2, MIGA1, SWT1,
BIRC7, CTXN2, SOX6, OPTC, DRC7, CLK4, TET2, P4HTM, TESK2, TMEM245, GASK1A, NUP107, EMILIN2, ARHGAP20, TMEM67, RAI14, SELENOP, MDH1B, GKAP1, YTHDF2, PTPN4, TLE2, PROKR2, SMG7, TMEM263,
RAB32, BAALC, AFG1L, PTGR3, ICMT, OR4C3, GCSAML, NID2, CCDC34, KCNJ2, APLNR, CCDC83, ZKSCAN5, NLRP10, ISLR, HNRNPDL, GPATCH2L, TMEM255B, ANO6, LMBR1, URB2, GUSB, SASS6, MRC2, ADAMTS10,
TNFRSF1A, TUBGCP2, SLITRK6, TMPRSS11F, PLPP3, CCNJL, VNN3P, C11orf86, ATF2, C1orf216, RAD51AP2, TGDS, AASS, KIF7, CRYZ, WDR11, RTL8B, RTL8A, RTL8C, NOX4, GALNT18, ZNF282, C19orf12, RANBP3L, KIF15,
RABEPK, ITIH3, TOPORS, NME8, PLCXD2, RAB3D, ZMPSTE24, LOC148413, CNTLN, ARGLU1, DAPP1, STARD9, ACSL1, TBATA, LOC102725415, CPNE8, RGS14, TNN, DYNC2I1, ST3GAL2, SPIC, HSPA1B, PCYT1B, NAGPA, PCTP,
APCDD1, PSMD4, SBDS, ING5, SKA1, CYBC1, CFAP221, RPS27A, ALPK1, CNOT12, SPEG, CMSS1, RTL10, RNF135, LMAN1, ITGB7, GTF3A, KRT86, CTXN1, ABHD4, JMJD7, PLA2G4B, JMJD7-PLA2G4B, COL5A1, AKAP11,
WASF1, HELQ, OSBPL11, PCDHB15, TSPO, RXRG, PDGFA, NIP7, DNAJC24, HNMT, PIK3R3, TMEM47, KRT37, TMBIM6, SLC5A5, SPIRE1, CALHM5, ZNF750, PCOLCE, HCFC1, MRAP2, CENPB, DUS1L, SPART, MBD4,
SPG21, FTSJ3, HIVEP1, SLITRK5, S100PBP, ATF5, CXCR1, SRPK2, ARSD, ALDH4A1, SPDYE4, KLF3, BHLHA9, NMNAT1, ZAR1L, PGD, H1-8, DIS3L2, NDUFS5, PDC, GAL3ST4, GLT6D1, TLR3, MDM4, MICOS13,
DNAJC19, TMEM260, SAMD11, TMEM168, FBXL13, MINDY3, WEE2, BCL9, LTA, SMO, EPHA3, LOC729173, ZNF75A, ACOT6, TTLL3, CCDC160, ADAMDEC1, SLC39A6, ASB6, GRM5, SEC61B, ACTR5, GEM, IFT56, ATG101,
LOC100652824, COL13A1, GGT7, GLRA1, CCDC138, CEACAM16, NAA60, ATP13A3, CATSPERB, CACNA1G, GSTO2, ANKRD49, GABARAPL1, PCDH10, PRR32, TSLIG3B, DCPS, ESF1, ACSF3, ANGPTL1, ARL2, AXIN2, CRTAM, SLC27A6, ZNF674,
LONRF1, BPNT1, HOXC8, PLEKHG5, USP33, LRRN1, USP1, SOCS3, VPS9D1, HADHA, WT1, ZC3H3, STX2, SFRP5, PAPSS1, CRTAP, CBX8, MANEA, ANAPC11, RARB, ZMYM6, TNFRSF11B, DOK1, DIP2C, DOP1A,
ARHGAP10, CFAP92, MS4A8, LOC100996919, CCNYL1, ABCB9, CNOT8, SCN9A, C14orf119, FGFR2, LRRC37B, ERO1A, BPIFB3, JPH2, GNAI1, NAALAD2, PPP1R27, TKT, ILDR2, CPSF7, ZNF44, ZCCHC9, LDLRAD2, LUZP2, SLX9,
THTPA, BCL9L, MRTO4, CLPTM1L, SSX2IP, NPDC1, FGF10, CRTAC1, FAM9A, FLII, SPATA17, TIFA, NOP2, CBLB, MAPT, HSPA6, PRPF4, DNAH1, MRNIP, TCERG1, AMD1, CCNC, PRPF6, UCN, METTL8,
LOC100506302, PPP2R3C, CCDC178, ZC2HC1C, VPS13C, CLINT1, PPP2R2B, DUSP28, STOX1, NAXD, MRGPRE, SOX7, BAG5, SPTBN4, LCORL, ZNF362, HASPIN, EIF2AK4, LOC100506127, MAF1, SIGLEC14, GALC, NRROS, SPTBN2, RAP1A,
SLC47A1, CIMIP6, NDUFB5, RAE1, SECISBP2, AZIN1, SLC25A17, CEACAM4, NAIP, P4HA3, RPF2, SYTL1, PTS, TEX13B, UBXN10, MIA, SNHG28, DMAP1, MCRS1, CCDC158, CISD2, PXMP4, BMX, ITPRID1, CBLC,
NQO2, ELF2, SNUPN, BAIAP2, FCRL5, MCRIP1, ABLIM3, FSBP, ACER1, SUMO2, GPC3, TARS1, UBE2E1, UBE2E3, ZC3H6, ZDHHC23, SUFU, GJC3, SNX10, FLACC1, NAT10, LHX6
